Organism: Mus musculus
Source: RegNetwork

Targets (876):
Fbxo30, Pak6, Vsnl1, Myh1, Lypla1, Lrif1, Usp46, Rex2, Zbtb2, Zfp655, Sos1, Npr3, Mpped2, Deup1, Fzd5, Pou4f2, Adcy1, Mdfi, Tlk1, Akap12, Ccl7, Macf1, Ctdnep1, 9030619P08Rik, Septin3,
Nts, Zbtb43, Arfip1, Abraxas2, Yipf6, Zyg11b, Ankfy1, Sparc, Txnrd1, BC051142, Rbm6, Grm1, Capn6, Zfp157, Slc39a10, Entpd5, Hmgb2, Ebf3, Pfdn5, Adra2b, Ctnnbip1, Meis2, Adamts9, Tada1, Dhx15,
Dcbld2, Mettl21c, Arpp19, Lsamp, Bpifa3, Zfp943, Ptger4, Ndrg4, Taok1, Setd2, Csrnp2, Col4a1, Bcl2, Celf2, Thap2, Stk38, Snx27, Kpnb1, Gja1, Epgn, Hnrnpu, Six2, Chd8, Xiap, Slc9c1,
Tnfaip3, Ube2d1, Rap1gds1, Spsb4, Cblb, Kat6a, Erc2, Dmrtc2, Chst10, Btla, Camk2a, Vstm2a, Madd, Csnk2a2, Cpsf4, Reep1, Lpgat1, Retreg3, Spcs2, Adra2a, H13, Jade1, 9530068E07Rik, Nacc1, B3galt2,
Shroom2, Pknox1, Ctcf, Skp2, Mtmr4, Mab21l2, Vcan, Prdm2, Map4k4, Foxp2, Sesn2, Cxcl12, Jarid2, Slc4a4, Zfhx4, Gnpda1, Trabd2b, Calcrl, Rnf146, Nrxn1, Slc7a1, Btbd1, Ngdn, Ccdc160, Zfp980,
Arhgap11a, Ube2o, Snx22, Nin, Nhsl1, Nkain2, B3glct, Hrh3, Fbxo32, Zbtb37, Htr2c, Top2b, Set, Stk35, Gsk3b, Ccdc47, Atrn, Adam23, Cryl1, Snap25, Zfp600, Has2, Dach1, Isca2, Smarcc1,
Tead1, Clk3, Cemip2, Serf1, Hmga2, Maml2, Fnip2, Pkia, Esrp1, Lrch1, Abl2, Pum2, Glce, Plekha2, Zfp458, Thap12, Dmbx1, Robo1, Nkx2-1, Atmin, Tet3, St7l, Pdia6, Pde7a, Fnbp1l,
Adamts5, Sik1, Magohb, Hmgn2, Itsn1, Cldn12, Zbtb26, Rnf150, Brcc3, Mitf, Lemd3, Nf1, Pbx1, Ktn1, Tnks2, Upp2, Etnk1, Enc1, Rbm47, Tmpo, Zfp292, Eapp, Zfp2, Cdk5r1, Elk1,
Egln2, Ppp1cb, Hic1, Fas, Asic5, Wdr20, Btaf1, Arhgap31, Mdfic, Plpbp, Etv1, Naga, Lamp1, Vapb, Ccin, Ankrd52, Marcksl1, Trub1, Chst2, Mat2a, Tab3, Pak2, Ncr1, Pcdha1, Sumo1,
Nup50, Erlin2, Pcdha12, Prss16, Kdm7a, Il6ra, Tnrc6c, Galr2, Cbfa2t2, Nfe2l2, Gpbp1, Crlf3, Pcdha2, Tent4b, Sft2d1, Umod, Krt9, Rap2b, Rai14, Zfp456, Tbc1d15, Grk2, Ccng1, Pip4k2b, BC017647,
Kpna4, Ascc3, Brk1, Ipmk, Sema6d, Krt33a, Ccm2, Adhfe1, Tjp1, Patj, Stk4, 9930012K11Rik, Togaram1, Sirpa, Cacna1e, Camta1, Intu, Zfp428, Pbrm1, Fgf16, Ankhd1, Rgl2, Cck, Isca1, Smad5,
Rybp, Lin28b, Zfp820, Frem1, Plagl1, Mll2, Tmem120b, Agbl5, Suco, Tet2, Tbr1, Kdm6a, Plscr1l1, Tox, Poldip2, Triobp, Hdc, Pcdha7, Zcchc2, Kcnh1, Fyb1, Celf1, Adgrg2, Dram2, Usp24,
Ctr9, Tcaim, Brwd1, Alas1, Robo2, Ca2, Tmem87b, Stard3nl, Ano4, Ints15, Mogs, Il1rapl2, Kmt2b, Mapre1, Rc3h2, Aebp2, Prrc2b, Ncoa1, Dab2ip, Dexi, Krit1, Deptor, Spry2, Qrfpr, Elf2,
Snrpc, Ddx46, Katnal1, Azin1, Lonrf3, Apba2, Arhgap44, Phactr2, Zdbf2, Hmgxb4, Runx1t1, Ccar1, Foxb1, Map7d1, Slmap, Etf1, Kbtbd8, Cep63, Mepce, BC052040, Map3k1, Pde4b, Zfp979, Chst11, Ylpm1,
Chst7, Osbpl8, Dlg2, Tmem101, Lats1, Gng2, Gabra3, Cul3, Slc6a14, Frat2, Cs, Acvr1c, Abi2, Pitpna, Kcnip4, Pcdh19, BC016579, Mtm1, Msmo1, Rcn1, Ell2, Otub1, Zdhhc14, Ifngr2, Tor1a,
Rnf43, Dmrtc1b, Bmp2k, Fmnl2, Yes1, Nudt3, Cadm1, Stx12, BC021891, Ttc39b, Ddx4, Slc25a53, Cox14, Zfp518a, Idh1, Slc16a2, Asf1a, Ggnbp2, Ptprg, Tmem163, Tmem131l, Ppp1r3c, AF529169, Elac1, Hdgfl3,
Dgkb, Elf5, Cd163, Mef2c, Vrk3, Tmed5, Kcnq5, Ednrb, Whamm, Zbtb16, Clcn3, Ppif, Socs6, Wbp2, Phf21b, Gpsm1, Ydjc, Hoxa1, Zic1, Setx, Cab39, Atp6v1b2, Caprin1, Pcdhac1, Rbpms2,
Mfhas1, Rft1, Grem2, Rabgap1l, Cadm2, Foxo4, Adam19, Pigo, Mtf1, Dmrta2, Bnip3l, Dlx1, Ccdc43, Ptk2b, Wbp4, Nefl, Ube2z, Zfp839, Rap1b, Rnf20, Plau, Nfia, Wasl, Nek7, Mrc2,
Rad23b, BC055324, Ism1, Inpp5a, Nacc2, Scaf4, Lhfpl2, Tmem87a, Elf4, Zfp386, Aff1, Sh3pxd2b, Maf, Ndfip2, Slc7a11, Srgap3, Zfp423, Pcdh10, Zfp866, Gpm6b, Rab39b, Cds2, Nuak2, Otud4, Snapc3,
Fut9, Arhgap27, Greb1, Il5, Sox11, Tusc2, Ccdc117, Bet1, Tenm4, Sec14l1, Pcdhac2, Jak1, Eya1, Clasp2, Asb15, Sys1, Gsx2, Fbn1, Zfp945, Nr6a1, Atxn1, Zbtb34, Popdc3, Hapstr1, Stat5b,
Adat2, Cops7a, Myo6, Zfp788, Prpf4b, Slc8a1, Pom121, Synj1, Uqcrfs1, Vkorc1l1, Atxn7l3b, Ckap5, Pcdha11, Ccdc6, Lgr4, Rapgef2, Rpl29, Phf19, Ubap2, Khdrbs2, Lrrk1, Ppp1r13b, Slc1a1, Nsd2, Mapre2,
Lpar1, Nipsnap2, Fbxo9, Gls, Stx3, Gpr22, Dnajc6, Stk38l, Erbin, Adamts20, Chuk, Thrap3, Dmxl1, Atp6v1a, Klhl18, Pank4, Slc4a7, Tfpi2, Zfp148, Csnk1g1, Hpse, Tmem170, Slco3a1, Tox3, Ndrg2,
Tyw2, Tnrc6b, Nkap, Oat, Cfdp1, Adam10, Lrrc40, Rprd2, Sh3bgrl, Nrgn, Sema4b, Ipo5, Hspa12a, Yap1, Arhgef5, Pax9, Stau2, Rad17, Mcfd2, Epas1, Eomes, Fbxo10, Dennd1b, Ccl12, Ambn,
Ncoa2, Sumf1, Meis1, Uba6, Ppp2r5e, Lrrc4, Ipo8, Plekha3, Blcap, Elovl3, Rpgrip1l, Gxylt1, Hoxd10, Kcnc1, Top1, Slc30a1, Pcdha9, Wnt16, Fzd7, BC034902, Spock1, Paqr9, Atxn7, Cemip, Marcks,
Stt3b, Onecut2, Adgrl2, Crebzf, Gas2, Ccnd1, Kcnk3, Eif4g2, Ptp4a2, Arhgef25, Senp7, Snrpb, Cntn1, Zfp942, Dlat, Srpk2, Arf6, Maml1, Nek6, Ihh, Zfp420, Lbr, Prtg, Kmt5a, Rsf1,
Nap1l5, Tmem127, Sbno1, Elovl4, Casp7, Ippk, Ssr2, St18, Pten, Prr14l, Lmnb1, Rasl10a, Exoc3l4, Tor2a, Btg4, Hs6st2, Lpp, Klf3, Tbc1d9, Magi1, Tril, Rsbn1, Mbnl1, Sec23a, Tshz3,
Pcdha6, Tank, Tnk2, Picalm, Tgfb2, Irf1, Map3k5, Clint1, Hnf4g, Med12, Abcb7, Zfhx3, Trib1, Cops3, Calcr, Fhod3, Satb2, Mmrn1, Lrch2, Met, Pvt1, Lrig1, Fgf14, Lhx4, Zbtb18,
Dock3, Gap43, Clec1a, Diras2, Ythdf1, Ccnl2, Ltb4r2, Hnrnpa2b1, Gcc1, 4930453N24Rik, Pcdha4, Sox6, Bcl11b, Rrp12, Gprc5b, Rock2, Bora, Atp11b, Or51e2, Zeb1, Pdgfa, Shcbp1l, Ldhb, Tgif1, Ifi203,
Abca1, Dcbld1, Cep350, Fam131b, Fmr1, Zfp641, Ambra1, Cnot2, Rfx6, Eea1, Rxrg, Mbtd1, Arhgap20, Trpc3, Mphosph9, Bex3, Defb6, Snx5, Slc72a1, Jazf1, Nt5dc3, Azi2, Atxn7l3, Pcdha3, Magee1,
Zfp697, E330018D03Rik, Atp6v1e1, Nxph2, Fam135a, Dlgap2, Terf2, Senp6, Sec24a, Foxk1, Klhdc1, Ywhag, Irf2, Asb1, Nol4l, Papolg, Hsp90b1, Tgfbr3, Fut4, Prdm1, Myct1, Eif3a, Braf, Cpeb2, Vti1b,
Zfp654, Frmd5, Myh4, G3bp2, Zfp395, Afdn, Ddx5, Slc6a2, Frat1, Qki, Lin7c, Fosb, Dip2c, Zbtb44, Agap1, Stat6, Trim63, Ormdl1, Tdrd9, Eps15, Zc3h13, Nufip2, Kcnk5, Atl1, Slc20a1,
Syncrip, Ppp1r1c, Golph3l, Ky, Fbxo11, Fshr, Apc, Bcl11a, Camsap2, Tnrc6a, Timm8b, Tnfaip6, Tmod1, Runx2, Mgat3, Ndst1, St8sia1, Auh, Pcdha5, Pik3r3, Tanc2, Tceal1, Sirt1, Chsy3, Dnm3,
Med12l, Tgfbr2, Ptpn14, Ret, Fam234b, Ncoa6, Dynlt2b, Rbm25, Safb2, Bnip2, Pcdha10, Rsbn1l, Trim32, Plekhh2, Kdm4a, Barhl1, Znrf3, Wdr37, Igsf8, Lrp5, Wnk1, Aak1, Myh2, Ino80d, Naa50,
Cbln1, Col15a1, Hexim1, Zfp273, Ndufs4, B3gnt1, Hoxa3, Aldh1a2, Tmem64, Nfib, Ubn2, Sgk1, Sms, AI597468, Pik3cb, Glyr1, Nuak1, Fbn2, Gabrb3, Zc3hc1, Cpd, Zfp579, Pkdcc, Mcm3ap, Npy5r,
Tpm3, Actr3, Elovl6, Mex3c, Stx17, M6pr, Ube2d3, Tia1, Prlr, Cfl2, Rab11fip2, Hycc2, Kitl, Rtf1, Ctps1, Nrxn3, Pkp4, Rras2, Dnmt3a, Pcdha8, Naa15, Csnk1g3, Epg5, Rsrp1, Zscan12,
Hook2

Regulator: mmu-miR-23a-3p
